Corynephage beta: curated Gene Ontology annotations
Source: UniProt-GOA
Evidence codes: EXP inferred from experiment; IPI physical interaction; TAS traceable author statement

extracellular region (cellular component, GO:0005576)
- P00588 (Diphtheria toxin): located in, TAS

plasma membrane (cellular component, GO:0005886)
- P00588: located in, TAS

NAD+-diphthamide ADP-ribosyltransferase activity (molecular function, GO:0047286)
- P00588: enables, EXP PMID:4326212

identical protein binding (molecular function, GO:0042802)
- P00588: enables, IPI with UniProtKB:P00588 PMID:22431623

transmembrane protein transporter activity (molecular function, GO:0008320)
- P00588: enables, TAS
